# germline cell cycle switching, mitotic to meiotic cell cycle

Organism: Drosophila melanogaster
Source: Gene Ontology annotations
Aspect: biological process
Evidence codes: IGI genetic interaction; IMP mutant phenotype

The process in which a germline cell switches cell cycle mode from mitotic to meiotic division.

Genes annotated directly (4):
- dap (dacapo): involved in, IMP PMID:19211840
- Iml1 (Increased minichromosome loss 1): involved in, IGI with Nprl2 PMID:25512509; IMP PMID:25512509
- mTor (mechanistic Target of rapamycin): involved in, IMP PMID:25512509
- Nprl2 (Nitrogen permease regulator-like 2): involved in, IGI with Iml1 PMID:25512509

Identifier: GO:0051729
Synonyms: germline conversion to meiotic cell cycle; germline entry into meiotic cell cycle; germline initiation of meiotic cell cycle
Parent terms: is a cell cycle switching, mitotic to meiotic cell cycle
